Organism: Escherichia coli K-12
Source: Gene Ontology annotations
Aspect: molecular function
Evidence codes: IDA direct assay

Genes annotated directly (1):
- fimH: enables, IDA PMID:1971261

Complexes and other annotated entities (1):
- Fimbrial Tip Complex FimFGH: enables, IDA PMID:20458372

GO term: D-mannose binding
Binding to mannose, a monosaccharide hexose, stereoisomeric with glucose, that occurs naturally only in polymerized forms called mannans.
Identifier: GO:0005537
Parent terms: is a monosaccharide binding
